Organism: Homo sapiens
Source: miEAA, GO Annotations indirect mature

microRNAs (58):
hsa-miR-524-5p, hsa-miR-6127, hsa-miR-520d-5p, hsa-miR-548f-3p, hsa-miR-4424, hsa-miR-149-3p, hsa-miR-6832-3p, hsa-miR-766-5p, hsa-miR-3120-3p, hsa-miR-6130, hsa-miR-548g-3p, hsa-miR-6785-5p, hsa-miR-548ar-3p, hsa-miR-6797-5p, hsa-let-7c-3p, hsa-miR-4739, hsa-miR-6133, hsa-miR-6076, hsa-miR-3194-5p, hsa-miR-4728-5p, hsa-miR-5589-3p, hsa-miR-557, hsa-miR-6808-5p, hsa-miR-6875-3p, hsa-miR-548a-3p,
hsa-miR-4659b-3p, hsa-miR-3680-3p, hsa-miR-5582-3p, hsa-miR-3714, hsa-miR-1276, hsa-miR-6883-5p, hsa-miR-4510, hsa-miR-8087, hsa-miR-605-3p, hsa-miR-6876-5p, hsa-miR-507, hsa-miR-548az-3p, hsa-miR-4476, hsa-miR-6893-5p, hsa-miR-3127-3p, hsa-miR-1249-5p, hsa-miR-765, hsa-miR-6837-3p, hsa-miR-450b-5p, hsa-miR-412-3p, hsa-miR-4659a-3p, hsa-miR-940, hsa-miR-630, hsa-miR-7106-5p, hsa-miR-6129,
hsa-miR-1321, hsa-miR-6826-3p, hsa-miR-2053, hsa-miR-548e-3p, hsa-miR-6797-3p, hsa-miR-6756-3p, hsa-miR-6754-3p, hsa-miR-4756-5p

microRNA set: vesicle tethering to endoplasmic reticulum (GO:0099044)
